microRNA set: EEF1A1
Species: Homo sapiens
Database: miEAA, miRTarBase mature

microRNAs (67):
hsa-let-7b-5p, hsa-let-7g-5p, hsa-miR-100-5p, hsa-miR-106b-5p, hsa-miR-1207-5p, hsa-miR-1226-3p, hsa-miR-125a-5p, hsa-miR-125b-5p, hsa-miR-1260b, hsa-miR-15b-5p, hsa-miR-16-5p, hsa-miR-17-5p, hsa-miR-185-5p, hsa-miR-186-5p, hsa-miR-18a-5p, hsa-miR-197-3p, hsa-miR-221-3p, hsa-miR-23b-3p, hsa-miR-24-3p, hsa-miR-25-3p, hsa-miR-26b-5p, hsa-miR-296-3p, hsa-miR-30a-5p, hsa-miR-30c-5p, hsa-miR-30e-5p,
hsa-miR-3150b-3p, hsa-miR-324-3p, hsa-miR-339-5p, hsa-miR-340-3p, hsa-miR-361-3p, hsa-miR-421, hsa-miR-423-3p, hsa-miR-4328, hsa-miR-4441, hsa-miR-4457, hsa-miR-4482-3p, hsa-miR-455-3p, hsa-miR-4659a-5p, hsa-miR-4659b-5p, hsa-miR-4731-3p, hsa-miR-4736, hsa-miR-4763-3p, hsa-miR-4776-3p, hsa-miR-4784, hsa-miR-4801, hsa-miR-484, hsa-miR-497-5p, hsa-miR-501-5p, hsa-miR-505-3p, hsa-miR-5186,
hsa-miR-5590-5p, hsa-miR-615-3p, hsa-miR-6499-3p, hsa-miR-6516-5p, hsa-miR-652-3p, hsa-miR-665, hsa-miR-6732-5p, hsa-miR-6840-3p, hsa-miR-6888-5p, hsa-miR-7150, hsa-miR-7159-3p, hsa-miR-765, hsa-miR-877-5p, hsa-miR-92a-3p, hsa-miR-93-3p, hsa-miR-93-5p, hsa-miR-96-5p
